# clathrin-uncoating ATPase activity (GO:1990833)

Organism: Homo sapiens
Source: miEAA, GO Annotations indirect mature

microRNAs (85):
- hsa-let-7b-5p
- hsa-miR-105-5p
- hsa-miR-106a-3p
- hsa-miR-106a-5p
- hsa-miR-106b-5p
- hsa-miR-10a-5p
- hsa-miR-1297
- hsa-miR-130a-3p
- hsa-miR-130b-3p
- hsa-miR-130b-5p
- hsa-miR-142-5p
- hsa-miR-149-5p
- hsa-miR-151a-5p
- hsa-miR-15a-5p
- hsa-miR-15b-5p
- hsa-miR-16-5p
- hsa-miR-17-5p
- hsa-miR-1914-5p
- hsa-miR-195-5p
- hsa-miR-205-5p
- hsa-miR-20a-5p
- hsa-miR-20b-5p
- hsa-miR-25-3p
- hsa-miR-26a-5p
- hsa-miR-26b-5p
- hsa-miR-301a-3p
- hsa-miR-301b-3p
- hsa-miR-3064-3p
- hsa-miR-32-3p
- hsa-miR-320a-3p
- hsa-miR-324-3p
- hsa-miR-331-3p
- hsa-miR-338-5p
- hsa-miR-33a-3p
- hsa-miR-33a-5p
- hsa-miR-340-5p
- hsa-miR-3609
- hsa-miR-365a-3p
- hsa-miR-365b-3p
- hsa-miR-3666
- hsa-miR-3667-3p
- hsa-miR-3671
- hsa-miR-3692-3p
- hsa-miR-424-5p
- hsa-miR-4272
- hsa-miR-4295
- hsa-miR-4307
- hsa-miR-4436b-5p
- hsa-miR-4465
- hsa-miR-448
- hsa-miR-4524a-5p
- hsa-miR-4524b-5p
- hsa-miR-454-3p
- hsa-miR-4796-3p
- hsa-miR-497-5p
- hsa-miR-503-5p
- hsa-miR-5089-3p
- hsa-miR-519a-3p
- hsa-miR-519b-3p
- hsa-miR-519c-3p
- hsa-miR-519d-3p
- hsa-miR-526b-3p
- hsa-miR-548ah-5p
- hsa-miR-5590-3p
- hsa-miR-5697
- hsa-miR-580-3p
- hsa-miR-587
- hsa-miR-607
- hsa-miR-6074
- hsa-miR-615-3p
- hsa-miR-625-3p
- hsa-miR-646
- hsa-miR-6509-3p
- hsa-miR-6509-5p
- hsa-miR-6734-3p
- hsa-miR-6801-3p
- hsa-miR-6810-3p
- hsa-miR-6826-3p
- hsa-miR-6838-5p
- hsa-miR-6868-3p
- hsa-miR-7853-5p
- hsa-miR-802
- hsa-miR-877-5p
- hsa-miR-92a-3p
- hsa-miR-93-5p
